Organism: Homo sapiens
Source: Enrichr library Rummagene transcription factors
Set type: gene sets mined from supplementary tables of open-access papers
Resource: https://rummagene.com/

Genes (274):
TSC1, LMNA, PFKFB2, ACVR1C, CLTA, GGA2, ABCA2, NFATC1, POLR1D, SAV1, APEX1, SCARB2, ALDH1A3, CSNK1E, TP73, LIG3, HLA-DMA, MAPK8IP3, ADCY6, HGS, IL10RB, DCLRE1C, CLN5, AP3S1, MAPK12,
TP53, MYL12B, SORT1, ADPGK, ASAH1, BMPR1A, SETDB1, GPT2, ALDOA, TRAF2, GLI2, ATP6V1D, LMNB2, RTEL1, CDC42, YWHAE, FGFR4, AKT1, CRB3, ACAT1, PLA2G6, GPC1, RASA4B, NAGPA, NOS3,
IRAK4, TPI1, MEF2C, CTBP1, LITAF, PSMD2, TKT, HYAL1, DGKZ, MAP3K8, ATP6AP1, ACACA, BNIP3, PFKM, CALM1, CCND3, TJP3, CDC25B, DVL3, PSAP, ATG7, DDX5, TEAD4, APC, SENP2,
TOP3B, TNFAIP3, HSP90AA4P, NAT2, LPAR5, MPST, SGSH, PSME1, POLR2H, TEAD1, POLR3E, DKK1, TBL1XR1, SMUG1, GNB2, HSP90AA1, SMAD5, BLM, CLDN15, NCK1, STMN1, FGFR1, EIF4B, ACSBG1, AXIN2,
ITGA6, RASA4, TGIF2, KLF4, ATP6V0C, ACTG1, LLGL2, PTPN2, SERPINA1, SLC7A5, TNFRSF1A, ALDOC, HDAC2, ANK3, IL18, OGDH, CDKN2A, LMO7, SIPA1, SHROOM2, EXO1, BCL2L11, MUS81, RAD52, BIRC3,
NTHL1, SMAD2, SYNGAP1, SCARB1, BAX, CREB3, TFDP3, TUBA4A, PIK3R3, NAT1, SHMT2, ACP1, EXOC3, MED13L, BECN1, HRAS, MOCS2, SH3BP2, IRF9, POLL, CD44, SRC, TUBA1C, RPS6KA4, MAP2K2,
SMAD4, CDK4, CHRNA7, VCAN, PLK3, ATF2, STK11, GLB1, RASSF5, ILK, USP7, ATP1A3, AKT1S1, AP1G2, SYK, E2F3, CTNNB1, TNFRSF12A, CAV2, PRKD2, PLD1, PSMC5, SLC16A3, ACAA1, BRAP,
CAPN2, HOMER3, NFS1, ATP6V1E2, ACSL3, FHL1, OGG1, ACSL5, HK2, DYNC1LI1, GPI, DVL2, LAMA5, SPTAN1, MDM4, CTSB, ACTB, CLU, PHKG2, ATP1B3, NCK2, SREBF1, TPTEP2-CSNK1E, IFNGR2, CTNNA1,
PPP2R3A, ERBB3, ITGA7, ATP6V0A1, HSPA8, ADCY3, RPA1, THEM4, DLD, FRMD6, CTSA, TJP1, TFDP1, PPP2R5D, PRMT1, FLNB, POLE4, ADAR, SH2D2A, POLB, MLST8, SPHK1, RPS6KA5, HPSE, RGL2,
MAPK11, ATG4B, MGST3, PDK1, VEGFA, DLG3, RAB5B, VEGFB, BOC, IRAK1, STRADA, PSMD13, AP3D1, KITLG, CLDN7, CTTN, GRK6, MAPKAPK3, PALS1, ENTPD4, ITGA2B, ACOX1, ARNT, VAPA, PARP3,
TRIM25, CD82, PPP4C, ATP6V0D1, CHRFAM7A, BAK1, MYL12A, RAB2A, DVL1, DVL1P1, BPNT1, CSNK2B, MAGI1, DIABLO, PSPH, PLCG1, NFATC2, IRF7, PTEN, LPAR2, CD59, PDCD4, SCO2, FLNA

Gene set: PMC9098426-41540 2022 225 MOESM4 ESM.xls-HCT116 NR1D1 KO-Gene NR1D1
Study: PMC9098426
